Organism: Homo sapiens
Source: DisGeNET, curated associations
Class: Disease or Syndrome

Associated genes (4):
- SOD1 (superoxide dismutase 1): score 0.30; CTD; 1 papers
- VIM (vimentin): score 0.30; CTD; 1 papers
- PNPLA6 (patatin like domain 6, lysophospholipase): score 0.30; CTD; 2 papers
- PRDX3 (peroxiredoxin 3): score 0.30; CTD; 1 papers

Disease: Motor Neuron Disease, Secondary
UMLS: C0543858
